Disease: vulva squamous cell carcinoma
Species: Rattus norvegicus
Database: Rat Genome Database disease ontology annotations
Description: A vulva carcinoma and has material basis in squamous cells and is located in the epidermis of the vulvar tissue.
Identifier: DOID:2101
Synonyms: squamous cell carcinoma of vulva; vulvar epidermoid carcinoma; vulvar squamous cell carcinoma
Parent terms: is a vulva carcinoma; is a squamous cell carcinoma
Evidence codes: ISO sequence orthology

Genes annotated directly (4):
- Cdc25c (cell division cycle 25C): disease progression, ISO PMID:20500813
- Cdc25b (cell division cycle 25B): disease progression, ISO PMID:20500813
- Cdc25a (cell division cycle 25A): ISO PMID:20500813
- Sfn (stratifin): ISO PMID:11896620
